Organism: Homo sapiens
Source: miEAA, miRTarBase mature

microRNAs (5):
- hsa-miR-1-3p
- hsa-miR-3174
- hsa-miR-3606-5p
- hsa-miR-4524a-3p
- hsa-miR-921

microRNA set: SDR39U1
